Transcription factor: SIM1 (SIM bHLH transcription factor 1)
Species: Homo sapiens
Database: ChEA3, ARCHS4 co-expression library
Content: the 300 genes whose expression follows the factor's most closely across public RNA-seq samples

Co-expressed genes (300):
SCG5 SLC30A8 GCG ERO1B PCSK2 CPE SCGN RAB3B TTR CHGB ISL1 TM4SF4 PLCXD3 PAM SCG3 NEUROD1 ENPP2 QPCT FAP RFX6 SCG2 KCNK16 NAA20 TUSC3 HEPACAM2
ELAPOR1 GC MYO3A PCSK1 ABCC8 PDX1 PAX6 PTPRN SLC7A2 RIN2 ARFGEF3 SEC22B SSR4 PAPSS2 PEMT GPR119 CYSTM1 CASR GAD2 SAR1B NKX6-1 SLC7A8 SLC38A4 HMGCLL1 TPD52
G6PC2 ACVR1C FOXA2 DNAJC12 KCNA5 AKAIN1 TTC8 INS GPX3 TMEM59 PTEN NKX2-2 ELL2 TSPYL1 GLS PALS2 WNT4 GCH1 FXYD2 RRAGD PARM1 UCN3 FAM174B SYNGR4 INSM1
KCNMB2 CHGA KL GCK CNNM1 SSTR1 CD99 FFAR1 CFC1 MOB1B PPP1R1A HADH TMEM200A MAP3K15 A1CF TMOD1 CADPS SEC11C PTPN3 PLAGL1 ST18 CNTN4 CLPTM1LP1 MTMR7 TMED4
PTPRN2 PDK4 C2CD4A MRLN TMEM176B GNAS ASXL3 HNRNPDLP4 MCOLN3 FXYD6-FXYD2 CFC1B CNTN5 NOL4 TMEM236 ABCA5 CACNA2D1 RGPD5 SLC16A12 KLHL41 KCNJ6 RPH3AL FAM167A VWA5B2 RCAN2 FKBP9
DYNLT3 PCSK1N BTF3L4P1 ERLN MAN1A1 HOOK1 PRXL2C SSTR2 PDLIM1P3 CDC42BPA BMP5 ADCYAP1 ENPP5 RGS17 SCGB2A1 PHKG1 MAFA PIGP KCNC4 ATP6V1D USP2 SAMD5 GOLM2 FNDC3A RGS4
KCNK3 TVP23B USH1C ETFDH NR0B1 TMEM14A SERTAD4BP CYP4V2 SSTR3 CRYBA2 PAK3 LCLAT1 LRP11 LOXL4 RIMBP2 ZDHHC2 BEX1 PDE4DIP FAM76A SYT7 CNTN1 ANXA7 DUSP26 KCNMA1 CEP126
PDE3B KCNJ11 GSTO2 TTC39A PPP1R36 ALPK3 SUSD4 PFKFB2 LMCD1 IAPP SYNJ2BP DZIP3 MLIP BACE1 THAP5 EDN3 HS6ST3 TMEM17 CSNK1A1 CXXC4 SLC35G2 TENT5A GIPR CACNB2 ARL1
RAB21 PTPN20 RAI2 TUNAR PHTF2 ZNF626 FEV F10 ZKSCAN8P2 REEP3 SLC9D1 VLDLR GAS2 SMIM24 SMIM22 CHST9 MLXIPL RGPD6 PRLHR TMX4 TSPAN2 TRIQK RNASEK FNIP1 TMEM61
STXBP5L TMEM263 LRRC2 PRKAA2 ASB4 EYS NKX6-3 CFL1 PCDHA14 PDXDC2P PCDH17 TMEM179 TLK1 MBOAT4 ARHGAP1 PTPRT ZNF568 CACNA1D CFL2 RCAN3 APOBEC2 NEURL1 SPATA6L MYPN NKAPL
CREB3L2 SSR1 NEB HTR1F PPP1R3A GPR142 ARX EGFEM1P SLC2A13 LRRC39 AGBL1 FAM47E-STBD1 FAM222A RIMS2 PALLD CDC42EP3 FSTL5 TMEM178B MARVELD2 SEC24D MKX ATP6AP2 SSX2IP PLCE1 TSHZ1
SLC7A14 SYT14 FAM221A FAR2P2 CPQ MXRA7 PCMTD1 KLHL42 CSK POPDC3 GLP1R LMBRD1 ZKSCAN1 ENTPD3 UNC80 ABCA10 PATJ ST8SIA3 MAMLD1 CACNA1S PTGR2 PFN1 APH1A CBX6 RAB9B
